LTK (leukocyte receptor tyrosine kinase)
Homo sapiens, KEA3, prePPI library

Content: binding partners predicted by PrePPI

Interacting proteins (197):
PRKD2 CLK2 MERTK FLT4 MAP4K3 HCK PRKG1 GRK7 CDK20 CBL MST1R KALRN TNK2 KDM6B CAMK2B SIK2 TIE1 RET DAPK3 DDR2 MAP2K2 ERRFI1 CLK3 PHKG1 OBSCN
RAF1 SHC1 DYRK1B ABL2 CAMK2G CDK18 PRKD1 WNK3 TSSK1B CAMK2A LIMK1 PTK6 MAK ACVR1C DYRK1A AXL PRKCA CAMKK1 PLK1 YES1 BLK MYLK PKMYT1 MARK4 MAPK11
JAK3 MAP3K11 FGFR1 EPHB1 KDR ERN2 RIPK4 MOS CSNK1G2 ABL1 ANKK1 LMTK1 LYN MOK MYLK2 BRSK2 FYN ROS1 NTRK2 EPHA2 MUS81 SGK3 HUNK GRK1 VRK3
TTBK1 TSSK6 EPHA1 PRKCD ERBB4 EPHB6 ALK FGFR4 MINK1 CSNK1A1L NTRK1 DMPK PSKH2 ULK1 TTBK2 DAPK1 NEK11 MARK2 EPHB2 INSR MAPK15 SIK3 EPHB3 NTRK3 SLK
FGFR2 PTK2 EPHA4 ERBB2 DDR1 STK32C PDPK1 GUCY2D SRC DAPK2 NPR1 MAP3K10 MAST2 CSNK1E MAP3K4 ROR1 GSK3A JAK2 ITK CDC42BPG TEX14 SBK1 FGFR3 BRSK1 EPHA7
RPS6KA4 PAK4 PAK1 TEK CDK13 EPHA5 CAMK1G PIK3R1 SOCS1 MUSK ROR2 BMPR2 SRMS MATK PRKCE KSR2 MARK3 MAST1 MAST3 EPHA6 PRKCZ CAMK1D TNK1 PKN3 TRIB1
BUB1 SGK2 INSRR PRKCG PTK2B PDGFRB SBK2 MAP3K21 NUAK2 FLT3 SIK1 LIMK2 CSF1R EPHB4 AMHR2 MAPK4 NEK3 STKLD1 BAIAP2 IRAK1 EPHA10 PNCK LCK MAPK8IP2 EPHA3
PLCG1 DSTYK SPEG PDPK2P GRK2 NEK8 CDKL2 PTPN1 EPHA8 EGFR FGR NRBP1 PIK3C2B POMK CDK14 GUCY2F ACVR2B CIT ERBB3 IGF1R CAMKK2 PDGFRA
